Gene list: enzyme inhibitor activity
Species: Homo sapiens
Database: Harmonizome dataset GO Molecular Function Annotations 2015
Description: Stops, prevents or reduces the activity of an enzyme. (Gene Ontology, GO_0004857)
Link: http://amigo.geneontology.org/amigo/term/GO:0004857
Set type: molecular function

Genes (329):
A2M ABCE1 AGT AHSG AMBP ANGPTL3 ANGPTL4 ANOS1 ANP32E ANXA1 ANXA2 ANXA3 ANXA4 ANXA5 APBA3 APLP2 APOA1 APOA2 APOC1 APOC2 APOC3 APP ARL2 ARPP19 ARRB1
ATP2B4 ATP5IF1 AVP AZIN1 BIRC2 BIRC3 BIRC5 BIRC6 BIRC7 BIRC8 BST2 C3 C5 CABIN1 CABP1 CAMK2N1 CAMK2N2 CARD16 CARD17P CARD18 CASP3 CAST CCAR2 CD109 CD27
CD46 CDC42SE1 CDKN1A CDKN1B CDKN1C CDKN2A CDKN2B CDKN2C CDKN2D CEP43 CHP1 CIB1 CISH COL28A1 COL4A3 COL6A3 COL7A1 CPAMD8 CPEB2 CRB2 CRIM1 CSN2 CST1 CST11 CST2
CST3 CST4 CST5 CST6 CST7 CST8 CST9 CST9L CSTA CSTB CSTL1 DGKI DGKZ DNAJC3 DPEP1 DUS2 DUSP19 ELFN1 ELFN2 ENSA FAF2 FETUB FURIN GAS6 GCHFR
GCKR GLMN GMFB GMFG GPC3 GPS1 GPS2 HEXIM1 HEXIM2 HMSD HRG HSPB1 HSPBP1 HYAL2 IBTK INCA1 IPO5 IQGAP1 IQGAP2 ITIH1 ITIH2 ITIH3 ITIH4 ITIH5 ITIH6
KAT2B KNG1 LCN1 LEF1 LMTK2 LRP6 LRRK2 LXN MACROH2A1 MAPK8IP1 MBIP MT3 NAIP NCK1 NGF NHERF4 NLRC4 NOL3 NOTCH1 NPM1 OAZ1 OAZ2 OAZ3 OPRPN PAPLN
PCSK1N PDC PDE6D PDE6G PDE6H PEBP1 PHACTR1 PHACTR2 PHACTR3 PI15 PI16 PI3 PIF1 PINLYP PINX1 PKIA PKIB PKIG PLN POT1 PPME1 PPP1R10 PPP1R11 PPP1R12A PPP1R14A
PPP1R14B PPP1R14C PPP1R14D PPP1R17 PPP1R1A PPP1R1B PPP1R1C PPP1R2 PPP1R26 PPP1R27 PPP1R35 PPP1R36 PPP1R37 PPP1R8 PPP1R9B PRDX3 PRDX5 PRKAG2 PRKAR1A PRKAR1B PRKAR2A PRKAR2B PRKRIP1 PROS1 PRPSAP1
PRPSAP2 PSMF1 PTN PTTG1 R3HDML RACK1 RECK RENBP RHOH RNH1 RPS6KA1 RPS6KA3 RTKN SAG SCG5 SCGB1A1 SERPINA1 SERPINA10 SERPINA11 SERPINA12 SERPINA3 SERPINA4 SERPINA5 SERPINA6 SERPINA7
SERPINA9 SERPINB1 SERPINB10 SERPINB11 SERPINB12 SERPINB13 SERPINB2 SERPINB3 SERPINB4 SERPINB5 SERPINB6 SERPINB7 SERPINB8 SERPINB9 SERPINC1 SERPIND1 SERPINE1 SERPINE2 SERPINE3 SERPINF1 SERPINF2 SERPING1 SERPINH1 SERPINI1 SERPINI2
SET SFN SH3BP5 SH3RF2 SKI SLIT2 SLN SLPI SNCA SNCB SOCS1 SOCS2 SOCS3 SOCS4 SOCS5 SOCS6 SOCS7 SPINK1 SPINK13 SPINK14 SPINK2 SPINK4 SPINK5 SPINK6 SPINK7
SPINK8 SPINK9 SPINT1 SPINT2 SPINT3 SPINT4 SPOCK1 SPOCK3 SPP2 SPRED1 SPRED2 SPRY2 SSPOP TAOK3 TESC TFAP2B TFPI TFPI2 TIMP1 TIMP2 TIMP3 TIMP4 TMBIM6 TNFAIP8 TNFSF14
TNK2 TRIB1 TRIB2 TRIB3 TXNIP UCHL5 UCN UGT1A1 UGT1A7 UGT1A8 UMODL1 URI1 USP14 VIL1 WDTC1 WFDC1 WFDC10A WFDC10B WFDC12 WFDC13 WFDC2 WFDC3 WFDC5 WFDC8 WFIKKN1
WFIKKN2 WNK1 XIAP YWHAG
